Organism: Rattus norvegicus
Source: Alliance of Genome Resources disease annotations
Evidence codes: IEA electronic annotation

Associated genes (1):
- Htra2 (HtrA serine peptidase 2): implicated via orthology, IEA based on HTRA2 (Hsa)

Disease: 3-methylglutaconic aciduria type 8
A 3-methylglutaconic aciduria that has material basis in homozygous mutation in the HTRA2 gene on chromosome 2p13.1.
Identifier: DOID:0070000
Synonyms: 3-methylglutaconic aciduria type VIII; 3-methylglutaconic aciduria type VIII, MGCA8; MGCA8
Parent terms: is a autosomal recessive disease; is a 3-methylglutaconic aciduria
